Organism: Homo sapiens
Source: Enrichr library Rummagene signatures
Set type: gene sets mined from supplementary tables of open-access papers
Resource: https://rummagene.com/

Labelled up (763):
SRP68, GINS2, LPL, RCL1, PTPRK, ANKRD40, LY6E, PLP2, IFITM1, YY1, MANEA, RAB35, TOP2A, IL1RAP, HSPB7, DR1, MKI67, PTK2B, PRKAB1, LUC7L, RCBTB1, ADAMTS1, USP13, PPP1R15A, TRUB1,
STRAP, MFHAS1, TSR1, MTHFD1L, TMEM64, FAM3C, ZNHIT6, DEK, RBL1, SEC24D, ITGB1, IL1B, SMARCAL1, ME1, PTER, NUP35, SLC41A1, DDX21, MAML1, SLC7A5, POLR3D, PHLDA2, CDKN2AIP, SPINDOC, SEMA4A,
TNFRSF21, SNTB1, CDR2, MT1X, NIPA2, BYSL, STRIP2, GMNN, CDC42EP1, ARHGAP21, BCCIP, ADAM17, RPRD1A, SLC39A1, PDCD10, G3BP2, USP25, CTDSPL2, ARHGEF12, LBR, AQR, A2M, CLIC1, ROCK1, BZW2,
TKT, GPD2, CLDND1, HMGCS1, SELENOI, SEC23IP, SFXN1, TET3, TGFB1I1, FASN, NPTXR, PGK1, ULBP1, BOD1L2, RSF1, CD180, IL4R, LRRC58, DAGLA, MAST2, POLR3G, NUP205, MYADM, CTSB, FBXO6,
EDEM3, SLC7A1, CDC40, RNF41, IFITM3, SLC38A1, NUP210, SCAMP1, LPCAT2, IFIT1B, MSN, AP1AR, RNASEH2A, CCT7, NID1, EFCAB14, CYC1, RFX7, PELI1, KNL1, ATP2B1, KHDRBS1, ALAS1, DUSP8, PPP2CB,
CDCA5, CYCS, DDX1, FBXW2, CLPP, MBD2, LMAN1, GFM1, TAF1A, RARA, BAG3, SAR1B, SRXN1, LGALS3, GDF15, ANP32E, UTP25, GART, RNASEL, NIBAN1, SDE2, EEIG2, DCTN4, WEE1, SUCLG1,
MSH2, EEA1, ESCO2, ATG3, RNF145, IARS1, IFIT2, MON1B, USP41P, TPSAB1, SDC4, SEPTIN3, MAP3K20, DTX3L, ATAD2, TMEM170A, SLC2A1, IFRD1, NUP160, CBX1, CDCA7, B4GALT5, STK17B, MX1, FTH1,
PDE12, RNF213, SYNM, ULBP3, TRMT6, XPO4, TRAM1, MCM2, CHORDC1, NPAS4, ADO, TPSB2, COQ10B, RBM22, UBE2L6, SURF4, OGDH, CKAP5, PTX3, MATR3, HMOX1, RABGAP1, WDFY4, NCAPD3, MORC3,
POLR1A, CDK17, NRIP1, HSP90AA4P, PPP4R3B, HIVEP2, DOCK11, NECTIN1, SMARCC1, CRY1, DAXX, HSP90AB1, IPO4, MYO1C, MRPL19, EMILIN2, MICAL2, TK1, ULBP2, DUSP4, ZBTB2, CORO1C, BSDC1, LTN1, LGR4,
BUD13, MDFIC, SEPTIN11, BCAS2, HSPA14, NHLRC2, SENP2, TSPYL4, PDE7B, MCM5, EMP3, GRPEL1, FOSL1, CDC6, RCN1, NSDHL, DPF2, FSCN1, EIF2B2, PIR, CALU, EXO1, XRCC4, OAS3, ADAMTS15,
CCT3, CORO7, EMP2, CSPG4, MAN2A1, SLBP, LPCAT1, CHCHD3, MEX3C, IFIT3, TPM4, MSANTD3, BATF3, BHLHE40, HOOK3, ITGA4, METAP2, CD83, TCP1, MTHFD1, GLG1, ANXA1, NAMPT, SEC16A, CYP19A1,
NPTN, MRPL50, CCND3, AEN, BMPR2, PSMD3, DHX15, AP1S2, LASP1, FNIP2, KIF5B, EXOC5, DHCR24, SPPL2A, RRP15, AASDHPPT, RPS6KA2, API5, DDIAS, TIMP3, ABCE1, CCDC86, PPAT, COL15A1, POP1,
FAM91A1, RB1, RPF2, IFIT1, CCDC69, URB1, MYH9, RTF1, LYAR, CEP170, CCL5, OASL, HRH1, TUBG1, CD93, PRKDC, RALA, MAPK6, DARS2, CDC42SE1, SLC35F2, TPM3, L3MBTL3, GAL, HJURP,
SRFBP1, PANK3, PRMT6, CTDSPL, CENPF, TMX1, FXYD6P3, KIF20B, PRDX3, TWSG1, MX2, ASXL2, CCL3L3, MAK16, ZMPSTE24, DDX24, PTPRE, SLAMF8, NINJ1, FABP4, IL27RA, PAQR3, B3GNT2, SUPT16H, CISD2,
EXOC8, GET3, EP300, SQSTM1, RRP1B, TP53, RPS6KA3, CSTF2, TFEB, TOR1B, MT2A, DBN1, FBXO28, NOL11, EFR3A, LRRC59, LZTFL1, NUCLEOLIN, HEG1, TWIST1, DDI2, RBBP4, IL10RA, RAD18, EIF2AK4,
ACP1, PFAS, CD164, CRISPLD1, NFYC, ACSL3, NUDT15, GLRX3, MYL9, ZNF697, RAB3IL1, PTPRN2, USO1, CDC20, DNAJB1, PSMC6, ASPM, PTGDR2, MCM4, RTCB, ACTN4, YRDC, MICU1, PPM1D, HSPA9,
STIP1, FILIP1L, MCCC2, HSD11B1, CEP55, CLIP1, BIRC2, WWC2, IDS, CCDC34, CAMSAP1, LDHA, SESN1, FZD7, LIN7A, MRPS30, CCL3, ZBTB9, USP21, PGAP4, SHISA5, OAS2, SCD, SDAD1, OXCT1,
DST, RSRC1, AGO2, AHI1, PNPT1, GPI, DYNC1LI2, STT3B, ILF3, DKC1, UBR1, IFI44L, ANKRD52, NET1, HNMT, PLSCR1, MAP4, LARS2, PSMD11, NUDCD1, MAN1A1, NOTCH2, MMP14, RGS2, MTHFD2,
TEX2, MMP9, SRP72, BATF, FKBP4, NOM1, PARP14, LPXN, KAT6A, EGR3, TAGLN2, TFAM, CD9, YWHAG, RAB11FIP2, PRKAR1A, PHLDB1, KLF10, CHD9, MFSD2A, RTCA, SAMD9L, CD52, LYN, CAB39,
MBOAT7, WDR12, HSP90AB3P, PPID, PLAUR, CDKN1A, RGS16, FEM1C, AIFM1, HIGD1A, NCOA2, SPP1, IL1RN, FXYD6, ELOA, ZPR1, WDR1, PRPS1, COA7, SNN, VCL, UFL1, THRAP3, EMC8, OAS1,
HCCS, CD36, SYNE3, DCTN5, SCYL2, DNTTIP2, COLGALT1, HAUS8, IRF2, SNX19, RWDD1, CAP2, NKG7, AK3, CBL, CENPN, STOM, PAG1, B3GALNT1, MAFB, LONP2, CCDC47, SCARB2, MYO10, SLC43A3,
SH3RF1, S100A10, SDHA, HSPA4L, APC, USP18, MED13, SLC25A43, NSF, CD44, MARCHF6, RELB, WDR3, NQO1, TFRC, LONRF1, NFE2L3, MCM7, MTMR14, PGBD5, HGSNAT, IGF2R, DHX29, WBP11, HSPA8,
RNF2, APOL6, JMJD6, HSPH1, VBP1, PWP2, IFIH1, GTF3C5, C3AR1, EZR, E2F7, EIF2AK2, PROCR, CHAF1B, XPR1, TRIP13, PDCD4, ZNF367, PLK1, CENPQ, MARS2, NIBAN2, STAT1, PI4K2A, PTP4A1,
CHML, TOP1, PHAX, CSE1L, OXR1, UGCG, RAP1B, BOD1, BTG2, HELZ2, MNDA, CYB5R4, ELK4, FYTTD1, TIMM17A, DHX37, CASD1, CTR9, TANGO2, GATM, POLR1F, SBDS, PAK1IP1, STIM1, GMFB,
PABIR1, NCAPH, TTL, UTP4, HNRNPA3, HSP90AA1, CLSPN, PTPN6, OAT, THBD, RC3H2, ORC1, RAD51C, KCNMB1, FADS1, S1PR3, CDC42EP3, MCM6, CLUH, RDH11, GPNMB, WDR43, EIF3A, ACO1, IPO7,
TMEM109, DDX10, PEA15, ACTN1, THAP4, ESYT1, GPATCH11, TRPV2, SLC30A1, HIF1A, NT5C3A, SIKE1, PRKAR2A, MCM3, NMD3, POLR1B, BNIP2, CFAP97, ADORA2B, NECTIN2, VIM, SLCO3A1, SYNJ2, ST6GALNAC4, TOMM40,
CCL18, INTS7, PCDHGC3, FRAT2, GLYR1, TP53I11, MBOAT2, SUCLA2, SERPINI1, PDXP, RHOB, LAP3, CERS6, SMC1A, HYAL2, TMED5, IFI44, TMOD3, GNB4, APOC1, ACD, ITPRIP, NSMAF, CLIC4, PAICS,
GCC2, SQLE, FADS2, MYO1E, SAAL1, CNTN4, NAA15, DHCR7, ZW10, LMNA, LIN54, UBE3C, ACTR2, PLS3, GNAI1, TCEAL9, FBXL3, COPS8, ISG15, TMEM63B, PYHIN1, UBXN8, DYM, SMC2, PLIN2,
PMAIP1, RAP1BL, BAK1, TAF3, TTLL4, GOLT1B, PSMD5, EIF4E, CCT6A, DSN1, CYP2S1, TGS1, DCTN1, DPYSL2, ZZEF1, PTDSS1, DPYD, TRIB3, ADIPOR1, KIF18A, FABP5P3, RGCC, HDLBP, LTV1, TMEM9B,
PTPRG, HK2, DHX40, CDC45, POLA1, HSPA4, SHCBP1, PARPBP, PTPN11, TNF, ECM1, VWA8, NRIP3, SWAP70, RRM2, SASH1, COG2, GPR3, TNFAIP3, LMNB2, NAA25, EIF4G2, PPP1R27, CCL3L1, PALB2,
PI4K2B, FABP5, TIFAB, CIP2A, GTPBP4, SPTLC2, ARHGAP18, PATL1, UBQLN1, CD276, RFC2, RAB8B, E2F8

Gene list: PMC5903287-NIHMS956886-supplement-Table 2.xls-THP1 THP2 Cds Exp Up-Gene
Study: PMC5903287
